negative regulation of metanephric comma-shaped body morphogenesis
Macaca mulatta, Gene Ontology annotations

Any process that stops, prevents, or reduces the frequency, rate or extent of metanephric comma-shaped body morphogenesis.

Identifier: GO:2000007
Parent terms: is a negative regulation of developmental process; is a regulation of metanephric comma-shaped body morphogenesis
Regulates: negatively regulates metanephric comma-shaped body morphogenesis
Aspect: biological process
Evidence codes: IEA electronic annotation

Genes annotated directly (1):
- BMP4 (bone morphogenetic protein 4): involved in, IEA
